Organism: Homo sapiens
Source: LncTarD

Positively regulated targets (1):
- HOXA10 (homeobox A10): Malignant glioma, cell growth(+);cell survival(+); PMID 30132568

Regulator (lncRNA or gene): HOXA10-AS (HOXA10 antisense RNA)
